# KLF9 (KLF transcription factor 9)

Organism: Homo sapiens
Source: ChEA3 tissue library, breast
Content: genes co-expressed with the factor in samples of this tissue

Co-expressed genes (300):
DCN, PDK4, LIFR, SERPING1, SPARCL1, PLSCR4, PLPP3, RGL1, APOLD1, LAMA2, LHFPL6, EDNRB, LDB2, TXNIP, MFAP4, IGSF10, PDGFRA, TGFBR3, CD302, FMO2, C1R, KCTD12, CXCL12, CD93, ADGRL4,
RHOU, SERPINF1, S1PR1, C1S, LYVE1, PDGFD, CD34, SVEP1, GIMAP8, GSN, SELENOP, OGN, ANGPTL1, NID1, PLPP1, FOXO3, JCAD, ADAMTS5, JAM2, ISM1, TBX15, PIK3R1, LMOD1, FBLN5, SLIT3,
PTPRB, ECM2, SASH1, HLF, CHL1, VEGFD, CTSO, FILIP1L, FLT1, PECAM1, FOXO1, EBF1, ARID5B, TEK, CCL14, RECK, ANK2, SNRK, JCHAIN, COL14A1, PODN, PDGFRL, IGF1, PDZRN3, CYBRD1,
DEPP1, OMD, ENPP2, KDR, GIMAP6, KLF4, RGCC, ANGPTL2, TMEM204, DPT, CNRIP1, JUN, DUSP1, ZFP36, OLFML1, CRISPLD2, PDGFRB, SCARA5, EPAS1, TSC22D3, SPRY1, RNASE4, CTSK, RP11-1166P10.8, IL1R1,
CPXM2, ITGA1, CPED1, FIBIN, PER2, CLEC3B, CD36, CCDC80, COL6A6, CCL15-CCL14, ECSCR, EMCN, TCF4, MMP2, SMOC2, EBF2, ARRDC3, RHOJ, CYYR1, ABI3BP, CLEC14A, ZBTB16, GALNT15, A2M, GAS7,
RUNX1T1, FXYD1, CFD, CDH5, DENND5A, LAMA4, TMT1A, SEC14L1, ADH1B, ADGRA2, ATOH8, GNG2, PER1, KLF2, DIPK2B, TIMP3, ARHGAP31, EGFLAM, ADAM33, FBLN1, FAM13A, BTNL9, TIMP2, PPP1R12B, CSF1R,
ZCCHC24, RNASE1, MS4A4A, PCDH18, COL15A1, MEOX2, SYNPO2, SSPN, MRC1, ABCA6, DAAM2, ALDH1A2, IRAG1, GEM, TNN, ACTA2, EPB41L2, EGR2, AVPR1A, FOLR2, AQP1, RAI2, GPR34, HSPB2-C11orf52, ACVRL1,
RASL11A, F8, PLVAP, SLCO2B1, GYPC, ENPEP, ISLR, VSIG4, CEBPD, EIF4E3, GAS1, STX12, LBH, DDR2, ABCA10, IGHA2, TBC1D2B, SRPX, PARM1, MMP19, SESN1, MAFB, H6PD, TSHZ3, ATF7,
KANK2, APOL3, PRRX1, RP5-1052I5.2, ZFP36L2, LONRF1, GIMAP1-GIMAP5, ANTXR1, GLT8D2, RBP7, SH3PXD2B, ITIH5, TCN2, RP11-903H12.5, RP5-877J2.1, ZEB2, ZEB1, RAMP2, FZD4, FOXN3, EGR1, PLAC9, KLF6, TACC1, PLN,
KLF11, LUM, MBNL2, EZH1, CFH, KIT, SERINC1, PNRC1, C1QC, CREB5, THBS2, RPS6KA2, RHOQ, FOS, HPSE2, GASK1B, RERE, FAM162B, RCAN2, DOCK11, SUSD6, PCOLCE, FNIP2, SSC5D, MSRB3,
LRP1, FGF7, RHOB, C1RL, SMARCA2, FAM13C, NCOA1, CLDN5, CBX7, MMP23A, GALNT16, CALCOCO1, P2RY14, SPON1, MXI1, MERTK, JADE1, RBMS3, ECRG4, PTGIS, USP53, SH3D19, LPL, MYH11, C1QB,
OXTR, CYGB, NUDT16, CPZ, ZNF25, SGK1, FRY, TGFBR2, MPDZ, SEMA3G, PDE2A, GPX3, PMP22, MYLK, ADAMTS2, SORBS1, C7, PLAGL1, GPIHBP1, JAZF1, IRAK3, ITGA9, ABCA8, TMEM119, DPYSL3
